STAB2
Homo sapiens, Harmonizome dataset Pathway Commons Protein-Protein Interactions

stabilin 2. This gene encodes a large, transmembrane receptor protein which may function in angiogenesis, lymphocyte homing, cell adhesion, or receptor scavenging. The protein contains 7 fasciclin, 15 epidermal growth factor (EGF)-like, and 2 laminin-type EGF-like domains as well as a C-type lectin-like hyaluronan-binding Link module. The protein is primarily expressed on sinusoidal endothelial cells of liver, spleen, and lymph node. The receptor has been shown to bind and endocytose ligands such as hyaluronan, low density lipoprotein, Gram-positive and Gram-negative bacteria, and advanced glycosylation end products. Supporting its possible role as a scavenger receptor, the protein has been shown to cycle between the plasma membrane and lysosomes. [provided by RefSeq, Jul 2008] (NCBI Entrez Gene Database, 55576)

Link: http://www.ncbi.nlm.nih.gov/gene/55576
Set type: interacting protein
Association: protein-protein associations from low-throughput or high-throughput protein-protein interaction data
Measurement: association by data aggregation

Genes (8):
MAPK14, TMSB4X, MAPK1, SUMO1, PIAS1, MAPK3, SUMO3, MAPK8
